Disease: Spinocerebellar ataxia type 18
Species: Homo sapiens
Database: Orphanet rare diseases and associated genes
Description: Spinocerebellar ataxia type 18 (SCA18) is a very rare subtype of type I autosomal dominant cerebellar ataxia (ADCA type I). It is characterized by sensory neuropathy and cerebellar ataxia.
Identifier: ORPHA:98771
Parent terms: is a Autosomal dominant cerebellar ataxia type I

Associated genes (1):
- IFRD1 (interferon related developmental regulator 1): disease-causing germline mutation(s)
